GO term: symbiont-mediated disruption of host focal adhesion
Species: Pseudomonas aeruginosa PAO1
Database: Gene Ontology annotations
Description: A process in which a symbiont alters or subverts focal adhesion in its host. The host is defined as the larger of the organisms involved in a symbiotic interaction.
Identifier: GO:0141029
Synonyms: disruption by symbiont of host focal adhesion
Parent terms: is a symbiont-mediated disruption of host cellular anatomical structure
Aspect: biological process
Evidence codes: EXP inferred from experiment

Genes annotated directly (1):
- exoT (exoenzyme T): involved in, EXP PMID:26020630
